Panel: Metabolic Disorders Superpanel (part 4 of 6)
Species: Homo sapiens
Database: PanelApp Australia gene panels (green: diagnostic grade; amber: borderline; red: low evidence)
Parent terms: is a Metabolic disorders

Genes on the panel, continued:
- MGME1: green, (biallelic; Mitochondrial DNA depletion syndrome 11, MIM# 615084) PMID:23313956 PMID:29572490
- MIA3: green, (biallelic; Ondontochondrodysplasia 2 with hearing loss and diabetes , MIM#619269) PMID:32101163 PMID:33778321
- MICOS13: green, (biallelic; Combined oxidative phosphorylation deficiency 37, MIM#	618329) PMID:29618761 PMID:27623147
- MICU1: green, (biallelic; Myopathy with extrapyramidal signs, MIM# 615673) PMID:24336167 PMID:29721912
- MICU2: red, (biallelic; cognitive impairment; spasticity) PMID:29053821
- MIEF1: red, (monoallelic; Optic atrophy 14 (MIM#620550)) PMID:33632269
- MIEF2: red, (biallelic; Combined oxidative phosphorylation deficiency 49, MIM# 619024; Progressive muscle weakness) PMID:29361167
- MIPEP: green, (biallelic; Combined oxidative phosphorylation deficiency 31, MIM#	617228) PMID:27799064
- MLYCD: green, (biallelic; Malonyl-CoA decarboxylase deficiency, MIM# 248360) PMID:12955715; (biallelic; Malonyl-CoA decarboxylase deficiency	248360; malonic aciduria) PMID:10455107 PMID:10417274
- MMAA: green, (biallelic; Disorders of cobalamin metabolism; methylmalonic aciduria, cblA type MONDO:0009613) PMID:12438653 PMID:15523652; (biallelic; methylmalonic aciduria, cblA type MONDO:0009613) PMID:29152456; (biallelic; Methylmalonic aciduria, vitamin B12-responsive 251100) PMID:15523652 PMID:12438653
- MMAB: green, (biallelic; methylmalonic aciduria, cblB type MONDO:0009614) PMID:29152456; (biallelic; Methylmalonic aciduria, vitamin B12-responsive, due to defect in synthesis of adenosylcobalamin, cblB complementation type 251110); (biallelic; methylmalonic aciduria, cblB type MONDO:0009614) PMID:12471062 PMID:20556797
- MMACHC: green, (biallelic; methylmalonic aciduria and homocystinuria type cblC MONDO:0010184) PMID:26149271 PMID:28693988; (biallelic; Methylmalonic aciduria and homocystinuria, cblC type MIM#277400; Disorders of cobalamin absorption, transport and metabolism) PMID:27604308 PMID:16311595
- MMADHC: green, (biallelic; methylmalonic aciduria and homocystinuria type cblD MONDO:0010185) PMID:29152456 PMID:27604308; (biallelic; Homocystinuria, cblD type, variant 1 MIM#277410; Methylmalonic aciduria and homocystinuria, cblD type MIM#277410) PMID:27604308 PMID:18385497
- MMUT: green, (biallelic; methylmalonic aciduria due to methylmalonyl-CoA mutase deficiency MONDO:0009612) PMID:20301409; (biallelic; methylmalonic aciduria due to methylmalonyl-CoA mutase deficiency MONDO:0009612) PMID:29152456 PMID:1977311; (biallelic; Methylmalonic aciduria, mut(0) type 251000)
- MNX1: green, (biallelic; Permanent neonatal diabetes mellitus, MONDO:0100164, MNX1-related) PMID:24411943 PMID:23562494
- MOCOS: green, (biallelic; Disorders of molybdenum cofactor metabolism; xanthinuria type II MONDO:0011346)
- MOCS1: green, (biallelic; Disorders of molybdenum cofactor metabolism; sulfite oxidase deficiency due to molybdenum cofactor deficiency type A MONDO:0009643); (biallelic; Molybdenum cofactor deficiency A MIM#252150; Disorders of molybdenum cofactor metabolism) PMID:27604308 PMID:9731530
- MOCS2: green, (biallelic; sulfite oxidase deficiency due to molybdenum cofactor deficiency type B MONDO:0009644; Disorders of molybdenum cofactor metabolism); (biallelic; Molybdenum cofactor deficiency B MIM#252160; Disorders of molybdenum cofactor metabolism) PMID:27604308 PMID:10053004
- MOGS: green, (biallelic; Congenital disorder of glycosylation, type IIb, MIM# 606056) PMID:31925597 PMID:30587846
- MORC2 (MORC family CW-type zinc finger 2): green, (monoallelic; Developmental delay, impaired growth, dysmorphic facies, and axonal neuropathy, MIM# 619090; Charcot-Marie-Tooth disease, axonal, type 2Z, MIM# 616688.)
- MPC1: green, (biallelic; Mitochondrial pyruvate carrier deficiency, MIM# 614741) PMID:22628558 PMID:34873722
- MPC2 (mitochondrial pyruvate carrier 2): amber, (biallelic; mitochondrial pyruvate carrier deficiency, MONDO:0013877, MPC2-related) PMID:36417180
- MPDU1: green, (biallelic; Congenital disorder of glycosylation, type If, MIM# 609180; MPDU1-CDG, MONDO:0012211) PMID:11733564 PMID:11733556
- MPI: green, (biallelic; Congenital disorder of glycosylation, type Ib, MIM# 602579; MPI-CDG MONDO:0011257) PMID:12414827 PMID:9585601
- MPST: red, (unknown; encephalopathy due to beta-mercaptolactate-cysteine disulfiduria MONDO:0009585)
- MPV17: green, (biallelic; Charcot-Marie-Tooth disease, axonal, type 2EE, MIM# 618400) PMID:22508010 PMID:26437932
- MRM2: green, (biallelic; Mitochondrial DNA depletion syndrome 17, MIM# 	618567) PMID:28973171 PMID:36002240
- MRPL12: red, (biallelic; Growth retardation; neurological deterioration) PMID:23603806
- MRPL3: green, (biallelic; Combined oxidative phosphorylation deficiency 9; OMIM #614582) PMID:27815843 PMID:21786366
- MRPL39: green, (biallelic; Combined oxidative phosphorylation deficiency-59 (COXPD59), MIM#620646)
- MRPL42: red, (biallelic; complex neurodevelopmental disorder MONDO:0100038)
- MRPL44: green, (biallelic; Combined oxidative phosphorylation deficiency 16, MIM# 615395) PMID:23315540 PMID:25797485
- MRPL49: green, (biallelic; Combined oxidative phosphorylation deficiency 60, MIM# 621195) PMID:39417135
- MRPL50: amber, (biallelic; Mitochondrial disease, MONDO: 004470, MRPL50-related)
- MRPS14: amber, (biallelic; Combined oxidative phosphorylation deficiency 38, MIM#	618378) PMID:30358850
- MRPS16: amber, (biallelic; Combined oxidative phosphorylation deficiency 2; OMIM #610498) PMID:28749478 PMID:15505824
- MRPS2: green, (biallelic; Combined oxidative phosphorylation deficiency 36, MIM# 617950) PMID:29576219 PMID:34991560
- MRPS22 (mitochondrial ribosomal protein S22): green, (biallelic; Combined oxidative phosphorylation deficiency 5, MIM# 611719) PMID:17873122 PMID:25663021
- MRPS23: green, (biallelic; Hepatic disease; Combined respiratory chain complex deficiencies) PMID:26741492 PMID:17873122
- MRPS25: red, (biallelic; Combined oxidative phosphorylation deficiency 50, MIM#	619025; Dyskinetic cerebral palsy) PMID:31039582
- MRPS28 (mitochondrial ribosomal protein S28): red, (biallelic; Intrauterine growth retardation; developmental delay) PMID:30566640
- MRPS34: green, (biallelic; Combined oxidative phosphorylation deficiency 32, MIM# 617664) PMID:28777931
- MRPS7 (mitochondrial ribosomal protein S7): amber, (biallelic; Combined oxidative phosphorylation deficiency 34, MIM# 617872) PMID:25556185 PMID:36421788
- MSMO1: green, (biallelic; Microcephaly, congenital cataract, and psoriasiform dermatitis MIM#616834; Disorders of the metabolism of sterols) PMID:27604308 PMID:21285510
- MSTO1 (misato mitochondrial distribution and morphology regulator 1): green, (both monoallelic and biallelic; Myopathy, mitochondrial, and ataxia, MIM#	617675) PMID:28554942 PMID:28544275
- MT-ATP6: green, (mitochondrial; Mitochondrial complex V (ATP synthase) deficiency, MONDO:0014471, MT-ATP6-related) PMID:40112238
- MT-ATP8: amber, (mitochondrial; Mitochondrial disease MONDO:0044970, MT-ATP8 related) PMID:24153443 PMID:20207608
- MT-CO1: green, (mitochondrial; Mitochondrial respiratory chain complex deficiency, MONDO:0000066, MT-CO1-related) PMID:30743023 PMID:39460813
- MT-CO2: green, (mitochondrial; Mitochondrial respiratory chain complex deficiency, MONDO:0000066, MT-CO2-related) PMID:34325999 PMID:30315213
- MT-CO3: green, (mitochondrial; Mitochondrial disease MONDO:0044970, MT-CO3-related) PMID:20525945 PMID:11063732
- MT-CYB: green, (mitochondrial; mitochondrial respiratory chain complex deficiency, MONDO:0000066, MT-CYB-related) PMID:39858655 PMID:34804306
- MT-ND1: green, (mitochondrial; Mitochondrial respiratory chain complex deficiency, MONDO:0000066, MT-ND1-related) PMID:39147111 PMID:36717040
- MT-ND2: green, (mitochondrial; Mitochondrial disease (MONDO:0044970), MT-ND2-related) PMID:26258512 PMID:16738010
- MT-ND3: green, (mitochondrial; Mitochondrial disease (MONDO:0044970), MT-ND3-related) PMID:1928099 PMID:14705112
- MT-ND4: green, (mitochondrial; Mitochondrial disease (MONDO:0044970), MT-ND4-related) PMID:12707444 PMID:16120329
- MT-ND4L: amber, (mitochondrial; Mitochondrial disease (MONDO:0044970), MT-ND4L-related) PMID:8680405 PMID:11935318
- MT-ND5: green, (mitochondrial; Mitochondrial disease (MONDO:0044970), MT-ND5-related) PMID:17400793 PMID:11938446
- MT-ND6: green, (mitochondrial; Mitochondrial disease (MONDO:0044970), MT-ND6-related) PMID:5576045 PMID:20019223
- MT-RNR1: green, (mitochondrial; Mitochondrial disease (MONDO:0044970), MT-RNR1-related) PMID:20301595 PMID:7698299
- MT-RNR2: red, (mitochondrial; mitochondrial disease MONDO:0044970, MT-RNR2-related) PMID:29233888 PMID:17761147
- MT-TA: green, (mitochondrial; Mitochondrial disease (MONDO:0044970), MT-TA-related) PMID:11715067 PMID:17825557
- MT-TC: amber, (mitochondrial; Mitochondrial disease (MONDO:0044970), MT-TC-related) PMID:8829635 PMID:9185178
- MT-TD: green, (mitochondrial; Mitochondrial disease (MONDO:0044970), MT-TD-related) PMID:9811342 PMID:10488907
- MT-TE: green, (mitochondrial; Mitochondrial disease (MONDO:0044970), MT-TE-related) PMID:8155739 PMID:21194154
- MT-TF: green, (mitochondrial; Mitochondrial disease (MONDO:0044970), MT-TF-related) PMID:14659412 PMID:9771776
- MT-TG: green, (mitochondrial; Mitochondrial disease (MONDO:0044970), MT-TG-related) PMID:8079988 PMID:9199564; (mitochondrial; Maternally-inherited diabetes and deafness, MONDO:0010785) PMID:27519417
- MT-TH: green, (mitochondrial; Mitochondrial disease (MONDO:0044970), MT-TH-related) PMID:12682337 PMID:14967777
- MT-TI: green, (mitochondrial; Mitochondrial disease (MONDO:0044970), MT-TI-related) PMID:15121771 PMID:21982779
- MT-TK: green, (mitochondrial; MERRF; Encephalopathy)
- MT-TL1: green, (mitochondrial; Mitochondrial disease (MONDO:0044970), MT-TL1-related) PMID:9323566 PMID:12221518
- MT-TL2: green, (mitochondrial; Mitochondrial disease (MONDO:0044970), MT-TL2-related) PMID:8923013 PMID:12398839
- MT-TM: green, (mitochondrial; mitochondrial disease (MONDO:0044970), MT-TM-related) PMID:9633749 PMID:24711008
- MT-TN: green, (mitochondrial; mitochondrial disease MONDO:0044970, MT-TN related)
- MT-TP: green, (mitochondrial; Mitochondrial disease (MONDO:0044970), MT-TP-related) PMID:7689388 PMID:11196116
- MT-TQ: amber, (mitochondrial; Mitochondrial disease (MONDO:0044970), MT-TQ-related) PMID:11171912 PMID:10996779
- MT-TR: green, (mitochondrial; mitochondrial disease (MONDO:0044970), MT-TR-related) PMID:15286228 PMID:17588757
- MT-TS1: green, (mitochondrial; Mitochondrial disease (MONDO:0044970), MT-TS1-related) PMID:7669057 PMID:9778262
- MT-TS2 (mitochondrially encoded tRNA serine 2 (AGU/C)): green, (mitochondrial; Mitochondrial disease (MONDO:0044970), MT-TS2-related) PMID:9792552 PMID:10090882
- MT-TT (mitochondrially encoded tRNA threonine): green, (mitochondrial; Mitochondrial disease (MONDO:0044970), MT-TT-related) PMID:32083134 PMID:8769114
- MT-TV: green, (mitochondrial; Mitochondrial disease (MONDO:0044970), MT-TV-related) PMID:9450773 PMID:12056939
- MT-TW: green, (mitochondrial; Mitochondrial disease (MONDO:0044970), MT-TW-related) PMID:7695240 PMID:9266739
- MT-TY: green, (mitochondrial; Mitochondrial disease (MONDO:0044970), MT-TY-related) PMID:11071502 PMID:11756614
- MTERF3: amber, (biallelic; Mitochondrial disease (MONDO:0044970), MTERF3-related) PMID:40543543
- MTFMT: green, (biallelic; Combined oxidative phosphorylation deficiency 15, MIM# 614947; Mitochondrial complex I deficiency, nuclear type 27, MIM# 618248) PMID:21907147 PMID:23499752
- MTHFD1 (methylenetetrahydrofolate dehydrogenase, cyclohydrolase and formyltetrahydrofolate synthetase 1): green, (biallelic; Combined immunodeficiency and megaloblastic anemia with or without hyperhomocysteinemia MONDO:0060611; Disorders of folate metabolism) PMID:32414565 PMID:19033438
- MTHFR: green, (biallelic; Homocystinuria due to methylene tetrahydrofolate reductase deficiency MONDO:0009353; Disorders of folate metabolism) PMID:7920641 PMID:26872964; (biallelic; Homocystinuria due to MTHFR deficiency MIM#236250; Disorders of folate metabolism and transport) PMID:27604308 PMID:7920641; (biallelic; homocystinuria due to methylene tetrahydrofolate reductase deficiency MONDO:0009353) PMID:26872964
- MTNAP1 (mitochondrial nucleoid associated protein 1): amber, (biallelic; Mitochondrial disease, MONDO:0044970) PMID:41720819
- MTO1: green, (biallelic; Combined oxidative phosphorylation deficiency 10, OMIM #614702) PMID:26061759 PMID:29331171
- MTPAP: green, (biallelic; Spastic ataxia 4, autosomal recessive 613672; Lethal encephalopathy) PMID:20970105 PMID:25008111
- MTR: green, (biallelic; Homocystinuria-megaloblastic anemia, cblG complementation type MIM#250940; Organic aciduria) PMID:8968735 PMID:27604308; (biallelic; methylcobalamin deficiency type cblG MONDO:0009609) PMID:12068375 PMID:30651581
- MTRFR: green, (biallelic; Spastic paraplegia 55, autosomal recessive, MIM#615035; Combined oxidative phosphorylation deficiency 7, MIM# 613559) PMID:23188110 PMID:24080142
- MTRR (5-methyltetrahydrofolate-homocysteine methyltransferase reductase): green, (biallelic; Homocystinuria-megaloblastic anemia, cbl E type MIM#236270; Disorders of the metabolism of sulphur amino acids) PMID:27604308 PMID:9501215; (biallelic; methylcobalamin deficiency type cblE MONDO:0009354) PMID:10484769 PMID:12555939
- MTTP: green, (biallelic; Abetalipoproteinemia MIM#200100; Inherited hypolipidaemias) PMID:27604308 PMID:8533758
- MTX2: green, (biallelic; Mandibuloacral dysplasia progeroid syndrome, MIM# 619127) PMID:38250156 PMID:32917887
- MVK: green, (biallelic; Mevalonic aciduria MIM#610377; Disorders of sterol biosynthesis) PMID:27604308 PMID:1377680
- NADK2: green, (biallelic; 2,4-dienoyl-CoA reductase deficiency, MIM#	616034) PMID:24847004 PMID:27940755; (biallelic; Disorders of niacin and NAD metabolism; 2,4-dienoyl-CoA reductase deficiency, MIM# 616034); (biallelic; 2,4-dienoyl-CoA reductase deficiency, MIM#	616034) PMID:24847004 PMID:29388319
- NAGA: green, (biallelic; Kanzaki disease, MIM# 609242; Schindler disease, type I and type II 609241) PMID:11313741 PMID:31468281
- NAGLU: green, (both monoallelic and biallelic; Mucopolysaccharidosis type IIIB (Sanfilippo B), MIM# 252920; MONDO:0009656) PMID:25818867 PMID:8650226
- NAGS: green, (biallelic; hyperammonemia due to N-acetylglutamate synthase deficiency MONDO:0009377) PMID:15714518 PMID:27037498; (biallelic; N-acetylglutamate synthase deficiency	237310)
- NARS2: green, (biallelic; Combined oxidative phosphorylation defect type 24, MONDO:0014547) PMID:40887432 PMID:35703918; (biallelic; Combined oxidative phosphorylation deficiency 24 - MIM#616239; Deafness, autosomal recessive 94 - MIM#618434) PMID:25385316 PMID:25807530
- NAXD: green, (biallelic; Disorders of niacin and NAD metabolism; Mitochondrial disease MONDO:0044970) PMID:30576410; (biallelic; Encephalopathy, progressive, early-onset, with brain edema and/or leukoencephalopathy, 2 MIM#618321) PMID:30576410
- NAXE: green, (biallelic; Apolipoprotein A-I binding protein deficiency; Disorders of niacin and NAD metabolism); (biallelic; Encephalopathy, progressive, early-onset, with brain oedema and/or leukoencephalopathy, MIM# 617186) PMID:27122014 PMID:27616477
- NDUFA1: green, (x-linked; Mitochondrial complex I deficiency, nuclear type 12 MIM#301020) PMID:29506883 PMID:19185523
- NDUFA10: green, (biallelic; Mitochondrial complex I deficiency, nuclear type 22 - MIM#618243) PMID:21150889 PMID:26741492
- NDUFA11: amber, (biallelic; Mitochondrial complex I deficiency, nuclear type 14, MIM#618236) PMID:18306244 PMID:31074871
- NDUFA12: green, (biallelic; Mitochondrial complex I deficiency, nuclear type 23 618244) PMID:21617257 PMID:33715266
- NDUFA13: green, (biallelic; Mitochondrial complex I deficiency, nuclear type 28, MIM# 618249) PMID:25901006 PMID:32722639
- NDUFA2 (NADH:ubiquinone oxidoreductase subunit A2): green, (biallelic; Mitochondrial complex I deficiency, nuclear type 13 - MIM#618235) PMID:28857146 PMID:32154054
- NDUFA3: green, (biallelic; Mitochondrial disease, MONDO:0044970,NDUFA3-related) PMID:41038977 PMID:39661167
- NDUFA5: green, (biallelic; Mitochondrial disease, MONDO:0044970, NDUFA5-related) PMID:41916321
- NDUFA6: green, (biallelic; Mitochondrial complex I deficiency, nuclear type 33, MIM#	618253) PMID:30245030
- NDUFA8: amber, (biallelic; Mitochondrial complex I deficiency, nuclear type 37, MIM# 619272; Developmental delay) PMID:32385911 PMID:33153867
- NDUFA9: green, (biallelic; Mitochondrial complex I deficiency, nuclear type 26) PMID:28671271
- NDUFAF1: green, (biallelic; Mitochondrial complex I deficiency, nuclear type 11 - MIM#618234) PMID:17557076 PMID:21931170
- NDUFAF2: green, (biallelic; Mitochondrial complex I deficiency, nuclear type 10 - MIM#618233) PMID:33528536 PMID:34364746
- NDUFAF3: green, (biallelic; Mitochondrial complex I deficiency, nuclear type 18 - MIM#618240) PMID:27986404 PMID:29344937
- NDUFAF4: green, (biallelic; Mitochondrial complex I deficiency, nuclear type 15 - MIM#618237) PMID:32949790 PMID:28853723
- NDUFAF5: green, (biallelic; Mitochondrial complex I deficiency, nuclear type 3 MIM#618224) PMID:34797029
- NDUFAF6: green, (biallelic; Mitochondrial complex I deficiency, nuclear type 17 (MIM#618239)) PMID:30642748
- NDUFAF7: red, (monoallelic; Pathologic myopia) PMID:28837730
- NDUFAF8: green, (biallelic; Leigh syndrome) PMID:31866046
- NDUFB10: green, (biallelic; fatal infantile lactic acidosis; cardiomyopathy) PMID:28040730 PMID:32025618
- NDUFB11: green, (x-linked; Linear skin defects with multiple congenital anomalies 3, XLD (MIM#300952); MONDO:0010494) PMID:28050600 PMID:27488349
- NDUFB3: green, (biallelic; Mitochondrial complex I deficiency, nuclear type 25, MIM# 618246; MONDO:0032629) PMID:22499348 PMID:27091925
- NDUFB7: green, (biallelic; Mitochondrial complex I deficiency nuclear type 39 (MC1DN39), MIM#620135) PMID:33502047 PMID:27626371
- NDUFB8: green, (biallelic; Mitochondrial complex I deficiency, nuclear type 32 - MIM#618252) PMID:29429571 PMID:30770271
- NDUFB9: amber, (biallelic; Mitochondrial complex I deficiency, nuclear type 24, MIM#618245) PMID:22200994 PMID:38129218
- NDUFC2: amber, (biallelic; Mitochondrial complex I deficiency, nuclear type 36, MIM#	619170) PMID:32969598
- NDUFS1: green, (biallelic; Mitochondrial complex I deficiency, nuclear type 5 - MIM#618226) PMID:33751534 PMID:24952175
- NDUFS2: green, (biallelic; Mitochondrial complex I deficiency, nuclear type 6 - MIM#618228) PMID:28031252 PMID:31411514
- NDUFS3: green, (biallelic; Mitochondrial complex I deficiency, nuclear type 8 - MIM#618230) PMID:22499348 PMID:30140060
- NDUFS4: green, (biallelic; Mitochondrial complex I deficiency, nuclear type 1, 252010; Leigh syndrome, MIM#252010) PMID:10944442 PMID:27079373
- NDUFS6 (NADH:ubiquinone oxidoreductase subunit S6): green, (biallelic; Mitochondrial complex I deficiency, nuclear type 9 - MIM#618232) PMID:15372108 PMID:19259137
- NDUFS7: green, (biallelic; Mitochondrial complex I deficiency, nuclear type 3 (MIM# 618224)) PMID:22644603
- NDUFS8: green, (biallelic; Mitochondrial complex I deficiency, nuclear type 2 MIM#618222) PMID:23430795 PMID:9837812
- NDUFV1: green, (biallelic; Mitochondrial complex I deficiency, nuclear type 4 MIM#618225) PMID:34807224
- NDUFV2 (NADH:ubiquinone oxidoreductase core subunit V2): green, (biallelic; Mitochondrial complex I deficiency, nuclear type 7 (MIM#618229)) PMID:12754703 PMID:19167255
- NEU1: green, (biallelic; Sialidosis, type I and type II, MIM# 256550; MONDO:0009738) PMID:8985184 PMID:9054950
- NEUROD1: green, (both monoallelic and biallelic; Monogenic diabetes, MONDO:0015967) PMID:20573748 PMID:10545951
- NEUROG3: green, (biallelic; congenital malabsorptive diarrhea 4 MONDO:0012479) PMID:25650326 PMID:26288179
- NFE2L2: green, (monoallelic; Immunodeficiency, developmental delay, and hypohomocysteinemia MONDO:0060591; Disorders of glutathione metabolism) PMID:29018201
- NFKB1: red, (monoallelic; Monogenic diabetes, MONDO:0015967) PMID:37104866
- NFS1: green, (biallelic; Combined oxidative phosphorylation deficiency 52, MIM#619386; Complex II/III deficiency) PMID:24498631 PMID:33457206
- NFU1: green, (biallelic; Multiple mitochondrial dysfunctions syndrome 1, MIM# 605711) PMID:21944046 PMID:22077971
- NGLY1: green, (biallelic; Congenital disorder of deglycosylation, MIM# 615273; alacrima, movement disorder, microcephaly, abnormal LFTs) PMID:24651605 PMID:27388694
- NHLRC1 (NHL repeat containing E3 ubiquitin protein ligase 1): green, (biallelic; Epilepsy, progressive myoclonic 2B (Lafora) 254780) PMID:21505799 PMID:12958597
- NKX2-2: green, (biallelic; Syndromic neonatal diabetes, with severe developmental delay, hypotonia, cortical blindness, hearing impairment) PMID:24411943 PMID:9584121
- NME3: red, (biallelic; Hypotonia; Neurodegeneration) PMID:30587587
- NMNAT1 (nicotinamide nucleotide adenylyltransferase 1): green, (biallelic; Disorders of niacin and NAD metabolism; Leber congenital amaurosis 9 MONDO:0012056) PMID:32533184
- NNT: green, (biallelic; Glucocorticoid deficiency 4, with or without mineralocorticoid deficiency MIM#614736) PMID:26309815 PMID:22634753; (biallelic; Disorders of niacin and NAD metabolism; glucocorticoid deficiency 4 MONDO:0013874)
- NPC1: green, (biallelic; Niemann-Pick disease, type C1 and type D, MIM# 257220; MONDO:0009757) PMID:9211849 PMID:11333381
- NPC2: green, (biallelic; Niemann-pick disease, type C2, MIM# 607625; MONDO:0011873) PMID:11125141 PMID:17470133
- NR1H4: green, (biallelic; Disorders of bile acid metabolism; cholestasis, progressive familial intrahepatic, 5 MONDO:0014884)
- NSDHL: green, (x-linked; CHILD syndrome MIM#308050; Disorders of sterol biosynthesis) PMID:27604308 PMID:10710235
- NSMCE2 (NSE2 SUMO ligase component of SMC5/6 complex): amber, (biallelic; Seckel syndrome 10, MONDO:0014991) PMID:25105364
- NSUN3: green, (biallelic; Combined oxidative phosphorylation deficiency 48, MIM# 619012) PMID:27356879 PMID:32488845
- NT5C3A (5'-nucleotidase, cytosolic IIIA): green, (biallelic; disorder of pyrimidine metabolism; Anemia, hemolytic, due to UMPH1 deficiency MIM#266120) PMID:11369620; (biallelic; Anemia, hemolytic, due to UMPH1 deficiency MIM#266120; disorder of pyrimidine metabolism) PMID:11369620 PMID:11369620
- NT5E: green, (biallelic; Disorders of ectonucleotide and nucleic acid metabolism; hereditary arterial and articular multiple calcification syndrome MONDO:0008895) PMID:21288095
- NUBPL: green, (biallelic; Mitochondrial complex I deficiency, nuclear type 21 - MIM#618242) PMID:20818383 PMID:32518176
- NUP62: red, (biallelic; Leigh syndrome, MONDO:0009723)
- NUS1: red, (biallelic; Congenital disorder of glycosylation, type 1aa, MIM#610463) PMID:25066056
- OAS1: green, (monoallelic; Disorders of ectonucleotide and nucleic acid metabolism; pulmonary alveolar proteinosis with hypogammaglobulinemia MONDO:0020840) PMID:29455859 PMID:34145065
- OAT (ornithine aminotransferase): green, (biallelic; Gyrate atrophy of choroid and retina with or without ornithinemia - MIM#258870) PMID:33068755 PMID:1618792; (biallelic; ornithine aminotransferase deficiency MONDO:0009796) PMID:609808 PMID:23076989 | red, (biallelic; Gyrate atrophy of choroid and retina with or without ornithinemia	258870) PMID:33068755 PMID:1618792
- OGDH: green, (biallelic; Oxoglutarate dehydrogenase deficiency, MIM# 203740; Developmental delay) PMID:32383294
- OGT: green, (x-linked; Mental retardation, X-linked 106, MIM#	300997) PMID:28302723 PMID:28584052
- ONECUT1: green, (biallelic; Syndromic diabetes; Neonatal diabetes mellitus MONDO:0016391) PMID:37639628 PMID:34663987
- OPA1: green, (both monoallelic and biallelic (but biallelic mutations cause a more severe disease form); OPA1-related optic atrophy with or without extraocular features, MONDO:0800181) PMID:30165240
- OPA3: green, (biallelic; 3-methylglutaconic aciduria type 3 MONDO:0009787) PMID:29152456; (both monoallelic and biallelic (but biallelic mutations cause a more severe disease form); 3-methylglutaconic aciduria, type III (MGA3) (MIM#258501), AR; Optic atrophy 3 with cataract (MIM#165300), AD) PMID:25159689 PMID:31119193
- OPLAH: amber, (biallelic; 5-oxoprolinase deficiency MIM#260005; Disorders of the gamma-glutamyl cycle) PMID:27604308 PMID:27477828 | red, (biallelic; 5-oxoprolinase deficiency MONDO:0009825; Disorders of glutathione metabolism) PMID:27477828 PMID:27604308
- OSTC: red, (biallelic; Oligosaccharyltransferase complex-congenital disorders of glycosylation)
- OTC (ornithine transcarbamylase): green, (x-linked; Ornithine transcarbamylase deficiency, 311250) PMID:2983225; (x-linked; ornithine carbamoyltransferase deficiency MONDO:0010703) PMID:26059767
- OXA1L: green, (biallelic; OXA1L-related combined oxidative phosphorylation deficiency MONDO:0000732) PMID:30201738 PMID:40551575
- OXCT1: green, (biallelic; Succinyl CoA:3-oxoacid CoA transferase deficiency MIM#245050) PMID:8751852 PMID:10964512; (biallelic; Succinyl CoA:3-oxoacid CoA transferase deficiency MIM#245050) PMID:25778941 PMID:10964512
- P4HTM (prolyl 4-hydroxylase, transmembrane): amber, (biallelic; Hypotonia, hypoventilation, impaired intellectual development, dysautonomia, epilepsy, and eye abnormalities; OMIM #618493) PMID:25078763 PMID:30940925
- PAH: green, (biallelic; Phenylketonuria MIM#261600; Disorders of phenylalanine or tyrosine metabolism) PMID:27604308 PMID:3008810; (biallelic; phenylketonuria MONDO:0009861)
- PAICS: amber, (biallelic; PAICS deficiency, MONDO:0859003; Phosphoribosylaminoimidazole carboxylase deficiency, MIM:619859) PMID:31600779 PMID:42569864
- PAM16: green, (biallelic; autosomal recessive spondylometaphyseal dysplasia, Megarbane type MONDO:0013223; Disorders of mitochondrial protein import) PMID:29884839 PMID:24786642
- PANK2: green, (biallelic; pantothenate kinase-associated neurodegeneration MONDO:0009319; Disorders of pantothenate and CoA metabolism); (biallelic; HARP syndrome MIM#607236; Neurodegeneration with brain iron accumulation 1 MIM#234200) PMID:25778941 PMID:11479594
- PAPSS2: red, (biallelic; Brachyolmia 4 with mild epiphyseal and metaphyseal changes MIM#612847) PMID:22791835 PMID:25594860
- PARS2: green, (biallelic; Epileptic encephalopathy, early infantile, 75, MIM# 618437) PMID:29410512 PMID:28077841
- PAX4: red, (both monoallelic and biallelic; Maturity-onset diabetes of the young, type IX MIM#612225; Transient neonatal diabetes mellitus, MONDO:0020525, PAX-4 related) PMID:17426099 PMID:14561778
- PAX6: red, (monoallelic; Monogenic diabetes, MONDO:0015967, PAX6-related) PMID:36202929 PMID:22153401
- PC: green, (biallelic; Pyruvate carboxylase deficiency 266150); (biallelic; Pyruvate carboxylase deficiency, MIM#	266150)
- PCBD1: green, (biallelic; Hyperphenylalaninemia, BH4-deficient, D, 264070; Recessive neonatal hyperphenylalaninemia and later onset diabetes (puberty)) PMID:24204001 PMID:24848070; (biallelic; pterin-4 alpha-carbinolamine dehydratase 1 deficiency MONDO:0009908) PMID:19234759 | amber, (biallelic; Hyperphenylalaninemia, BH4-deficient, D, MIM# 264070) PMID:9585615
- PCCA: green, (biallelic; Propionicacidemia 606054); (biallelic; propionic acidemia MONDO:0011628) PMID:29152456 PMID:17966092
- PCCB: green, (biallelic; Propionicacidemia 606054); (biallelic; propionic acidemia MONDO:0011628) PMID:29152456 PMID:7386459
- PCK1: green, (biallelic; Phosphoenolpyruvate carboxykinase deficiency, cytosolic MIM#261680; Disorders of gluconeogenesis) PMID:24863970 PMID:28216384
- PCK2: amber, (biallelic; Peripheral neuropathy (MONDO#0005244), PCK2-related) PMID:36845668
- PCSK9 (proprotein convertase subtilisin/kexin type 9): green, (monoallelic; Hypercholesterolemia)
- PCYT1A (phosphate cytidylyltransferase 1A, choline): amber, (biallelic; Lipodystrophy, congenital generalized, type 5, MIM# 620680) PMID:24889630
- PDE12: green, (biallelic; Mitochondrial disease MONDO:0044970, PDE12-related)
- PDHA1: green, (x-linked; Pyruvate dehydrogenase E1-alpha deficiency - MIM#312170) PMID:8504309
- PDHB: green, (biallelic; Pyruvate dehydrogenase E1-beta deficiency - MIM#614111)
- PDHX: green, (biallelic; Lactic acidaemia due to PDX1 deficiency MIM#245349) PMID:20002125 PMID:34873726
- PDIA6: green, (biallelic; multiple congenital anomalies, MONDO:0019042, PDIA6-related) PMID:40974269 PMID:35856135
- PDK3: green, (x-linked; Charcot-Marie-Tooth disease, X-linked dominant, 6, MIM# 300905) PMID:23297365 PMID:28902413
- PDP1: green, (biallelic; Pyruvate dehydrogenase phosphatase deficiency - MIM#608782) PMID:31392110 PMID:19184109
- PDSS1: green, (biallelic; Coenzyme Q10 deficiency, primary, 2 MIM#614651) PMID:17332895 PMID:22494076
- PDSS2: green, (biallelic; Coenzyme Q10 deficiency, primary, 3 MIM#614652) PMID:29032433 PMID:25349199
- PDX1 (pancreatic and duodenal homeobox 1): green, (both monoallelic and biallelic; Pancreatic agenesis 1 - MIM#260370 (AR); Maturity-onset diabetes of the young type 4, MONDO:0011667) PMID:9326926 PMID:10545531
- PDXK (pyridoxal kinase): green, (biallelic; Neuropathy, hereditary motor and sensory, type VIC, with optic atrophy MIM#618511; Disorders of pyridoxine metabolism) PMID:32522499 PMID:31187503
